Relations of Homo sapiens APOA2 in curated interaction databases, through Pathway Commons

APOA2 interacts with ABCA13 (BioGRID) [PMID 11162594]; ADGRG2 (HPRD) [PMID 15174051]; ADRA1B (HPRD) [PMID 15174051]; AGA (HPRD) [PMID 15174051]; AGPAT1 (BioGRID) [PMID 33961781]; AHSG (HPRD) [PMID 15174051]; ALB (IntAct/BioGRID/HPRD) [PMID 15174051]; AMPD3 (HPRD) [PMID 15174051]; AP1M1 (HPRD) [PMID 15174051]; AP4E1 (HPRD) [PMID 15174051]; APOA1 (BioGRID/HPRD) [PMID 3104518, 10722751, 15174051, 24981860]; APOA4 (HPRD) [PMID 15174051]; APOC1 (HPRD) [PMID 6789904, 15174051]; APOC2 (IntAct/BioGRID/HPRD) [PMID 8245722, 15174051, 24981860]; APOC3 (HPRD) [PMID 15174051]; APOD (BioGRID/HPRD) [PMID 3104518, 7918467]; APOE (IntAct/HPRD) [PMID 8245722, 15174051]; APOF (BioGRID/HPRD) [PMID 6816269]; AQP6 (IntAct/BioGRID) [PMID 32296183]; ASXL1 (BioGRID) [PMID 36180891]; ASXL2 (BioGRID) [PMID 36180891]; ASXL3 (BioGRID) [PMID 36180891]; ATM (HPRD) [PMID 15174051]; BBC3 (HPRD) [PMID 15174051]; C1QBP (IntAct) [PMID 28565870].
APOA2 interacts with C4A (HPRD) [PMID 7518568]; CABLES1 (HPRD) [PMID 15174051]; CAMTA1 (HPRD) [PMID 15174051]; CATSPER1 (IntAct/BioGRID) [PMID 25416956, 29892012, 32296183]; CCR1 (BioGRID) [PMID 33961781]; CDC45 (HPRD) [PMID 15174051]; CDCP1 (HPRD) [PMID 15174051]; CEP44 (HPRD) [PMID 15174051]; CFB (HPRD) [PMID 15174051]; CFD (HPRD) [PMID 15174051]; CFH (HPRD) [PMID 15174051]; CFTR (IntAct) [PMID 17110338]; CHKB (HPRD) [PMID 15174051]; CHST10 (BioGRID) [PMID 33961781]; CIAO2A (IntAct/BioGRID) [PMID 32296183]; CIR1 (BioGRID) [PMID 33961781]; CLCA2 (HPRD) [PMID 15174051]; CNOT1 (HPRD) [PMID 15174051]; CRB1 (HPRD) [PMID 15174051]; CREB3 (IntAct/BioGRID) [PMID 21516116, 29892012, 31515488]; CROT (HPRD) [PMID 15174051]; CST3 (HPRD) [PMID 15174051]; CTSL (HPRD) [PMID 15174051]; CYBC1 (IntAct/BioGRID) [PMID 32296183]; DCD (HPRD) [PMID 15174051].
APOA2 interacts with DERL1 (HPRD) [PMID 15174051]; DGAT1 (BioGRID) [PMID 3104518]; DGKG (HPRD) [PMID 15174051]; DICER1 (HPRD) [PMID 15174051]; DMD (HPRD) [PMID 15174051]; ELMOD2 (BioGRID) [PMID 33961781]; EMC1 (BioGRID) [PMID 33961781]; EMC3 (BioGRID) [PMID 33961781]; EMC7 (BioGRID) [PMID 33961781]; EMC8 (BioGRID) [PMID 33961781]; ESR2 (BioGRID) [PMID 29509190]; F2 (HPRD) [PMID 15174051]; F7 (HPRD) [PMID 15174051]; FANCD2 (BioGRID) [PMID 31180492]; FGA (HPRD) [PMID 15174051]; FN1 (HPRD) [PMID 15174051]; FOXO1 (BioGRID) [PMID 36964488]; GABBR1 (HPRD) [PMID 15174051]; GARIN5B (HPRD) [PMID 15174051]; GCN1 (HPRD) [PMID 15174051]; GDE1 (BioGRID) [PMID 33961781]; GDPD1 (IntAct/BioGRID) [PMID 26186194, 28514442, 33961781]; GET1 (IntAct/BioGRID) [PMID 32296183]; GFAP (HPRD) [PMID 15174051]; GJA8 (IntAct/BioGRID) [PMID 32296183].
APOA2 interacts with GJC2 (HPRD) [PMID 15174051]; GNG8 (BioGRID) [PMID 33961781]; GNPAT (BioGRID) [PMID 33961781]; GRAP2 (HPRD) [PMID 15174051]; GSN (HPRD) [PMID 15174051]; HNF1A (BIND) [PMID 14988562]; HNF4A (BIND) [PMID 14988562]; HP (HPRD) [PMID 15174051]; HPX (HPRD) [PMID 15174051]; HSD17B13 (IntAct/BioGRID) [PMID 32296183]; HSPA5 (BioGRID) [PMID 33961781]; IGDCC4 (HPRD) [PMID 15174051]; IGHG1 (HPRD) [PMID 15174051]; IGKC (HPRD) [PMID 15174051]; ITGA2 (HPRD) [PMID 15174051]; ITGB5 (HPRD) [PMID 15174051]; ITIH1 (HPRD) [PMID 15174051]; JARID2 (HPRD) [PMID 15174051]; JUN (IntAct/BioGRID) [PMID 25609649]; KAT6A (BioGRID) [PMID 36180891]; KCNMA1 (HPRD) [PMID 15174051]; KIR2DL3 (IntAct/BioGRID) [PMID 32296183]; KLK10 (BioGRID) [PMID 33961781]; KLK3 (HPRD) [PMID 15174051]; KRT1 (HPRD) [PMID 15174051].
APOA2 interacts with KRT10 (HPRD) [PMID 15174051]; KRT13 (HPRD) [PMID 15174051]; KRT14 (HPRD) [PMID 15174051]; KRT16 (HPRD) [PMID 15174051]; KRT5 (HPRD) [PMID 15174051]; KRT6A (HPRD) [PMID 15174051]; KRT6B (HPRD) [PMID 15174051]; KRT9 (HPRD) [PMID 15174051]; LAT (HPRD) [PMID 15174051]; LCAT (BioGRID) [PMID 3104518]; LDB3 (HPRD) [PMID 15174051]; LMNA (BioGRID) [PMID 24623722]; LRRK2 (IntAct) [PMID 31046837]; MATN2 (BioGRID) [PMID 33961781]; MED1 (BioGRID) [PMID 24981860]; MED10 (BioGRID) [PMID 24981860]; MED11 (BioGRID) [PMID 24981860]; MED14 (BioGRID) [PMID 24981860]; MED17 (BioGRID) [PMID 24981860]; MED19 (BioGRID) [PMID 24981860]; MED20 (BioGRID) [PMID 24981860]; MED21 (IntAct/BioGRID) [PMID 24981860]; MED27 (BioGRID) [PMID 24981860]; MED30 (BioGRID) [PMID 24981860]; MED31 (BioGRID) [PMID 24981860].
APOA2 interacts with MED4 (BioGRID) [PMID 24981860]; MED6 (BioGRID) [PMID 24981860]; MED7 (BioGRID) [PMID 24981860]; MED8 (BioGRID) [PMID 24981860]; MED9 (BioGRID) [PMID 24981860]; MIA2 (HPRD) [PMID 15174051]; MUC1 (IntAct/BioGRID) [PMID 32296183]; MYL4 (HPRD) [PMID 15174051]; NAXE (HPRD) [PMID 11991719]; NCOA3 (HPRD) [PMID 15174051]; NDRG1 (BioGRID) [PMID 15922294]; NLRC4 (HPRD) [PMID 15174051]; NPHS1 (HPRD) [PMID 15174051]; OBSL1 (HPRD) [PMID 15174051]; OR2T6 (HPRD) [PMID 15174051]; OR3A2 (HPRD) [PMID 15174051]; OR8D2 (HPRD) [PMID 15174051]; PALB2 (HPRD) [PMID 15174051]; PANX1 (IntAct/BioGRID) [PMID 32296183]; PCDH1 (HPRD) [PMID 15174051]; PCED1B (HPRD) [PMID 15174051]; PCYOX1 (BioGRID) [PMID 33961781]; PCYOX1L (BioGRID) [PMID 33961781]; PDE4B (HPRD) [PMID 15174051]; PDZK1IP1 (IntAct/BioGRID) [PMID 32296183].
APOA2 interacts with PDZRN4 (HPRD) [PMID 15174051]; PEG3 (HPRD) [PMID 15174051]; PF4V1 (HPRD) [PMID 15174051]; PHF11 (BioGRID) [PMID 33961781]; PLA2G4F (HPRD) [PMID 15174051]; PLAG1 (HPRD) [PMID 15174051]; PLTP (BioGRID/HPRD) [PMID 9469594]; PLXNB2 (BioGRID) [PMID 33961781]; POU6F2 (HPRD) [PMID 15174051]; PPBP (HPRD) [PMID 15174051]; PRG4 (HPRD) [PMID 15174051]; PRSS3 (HPRD) [PMID 15174051]; PSCA (BioGRID) [PMID 32296183]; QRSL1 (BioGRID) [PMID 33961781]; QTRT2 (HPRD) [PMID 15174051]; RANBP2 (HPRD) [PMID 15174051]; RANBP3 (HPRD) [PMID 15174051]; RESF1 (HPRD) [PMID 15174051]; RLF (HPRD) [PMID 15174051]; RNF11 (BioGRID) [PMID 31985874]; RYR2 (HPRD) [PMID 15174051]; SACS (HPRD) [PMID 15174051]; SCAF1 (HPRD) [PMID 15174051]; SCARB1 (BioGRID) [PMID 10764676]; SCCPDH (BioGRID) [PMID 33961781].
APOA2 interacts with SCGB1D1 (BioGRID) [PMID 33961781]; SCN5A (HPRD) [PMID 15174051]; SEC61B (HPRD) [PMID 15174051]; SEMA6C (HPRD) [PMID 15174051]; SERF2 (BioGRID) [PMID 33961781]; SERPING1 (HPRD) [PMID 15174051]; SETX (HPRD) [PMID 15174051]; SGO2 (HPRD) [PMID 15174051]; SH3BP5 (HPRD) [PMID 15174051]; SLA2 (HPRD) [PMID 15174051]; SLC1A5 (HPRD) [PMID 15174051]; SLC25A13 (HPRD) [PMID 15174051]; SLC7A1 (IntAct/BioGRID) [PMID 32296183]; SLC9A8 (HPRD) [PMID 15174051]; SNX27 (BioGRID) [PMID 33961781]; SORBS3 (HPRD) [PMID 15174051]; SPAST (HPRD) [PMID 15174051]; SPATA31A7 (HPRD) [PMID 15174051]; SSMEM1 (IntAct/BioGRID) [PMID 32296183]; ST13 (HPRD) [PMID 15174051]; STEAP3 (BioGRID) [PMID 33961781]; STOM (IntAct/BioGRID) [PMID 32296183]; TEX101 (IntAct/BioGRID) [PMID 30097533]; THRAP3 (HPRD) [PMID 15174051]; TIAM1 (HPRD) [PMID 15174051].
APOA2 interacts with TLN2 (HPRD) [PMID 15174051]; TMEM115 (HPRD) [PMID 15174051]; TMEM131L (BioGRID) [PMID 33961781]; TMEM259 (BioGRID) [PMID 33961781]; TMEM39A (BioGRID) [PMID 33961781]; TMEM45A (IntAct/BioGRID) [PMID 32296183]; TMEM82 (BioGRID) [PMID 32296183]; TRAPPC11 (HPRD) [PMID 15174051]; TREM2 (BioGRID) [PMID 27477018]; TSC22D1 (HPRD) [PMID 15174051]; TTN (HPRD) [PMID 15174051]; TTPAL (HPRD) [PMID 15174051]; TTR (HPRD) [PMID 15174051]; UBE2U (BioGRID) [PMID 33961781]; VKORC1 (BioGRID) [PMID 21103663]; ZNF232 (HPRD) [PMID 15174051]; ZNF292 (HPRD) [PMID 15174051].